Gene list: NADPH oxidase complex
Species: Homo sapiens
Database: Enrichr library Jensen COMPARTMENTS
Set type: proteins located in a subcellular compartment
Resource: http://compartments.jensenlab.org/

Genes (9):
- NOXA1 (NADPH oxidase activator 1)
- NCF1 (neutrophil cytosolic factor 1)
- NOXO1 (NADPH oxidase organizer 1)
- NOX1 (NADPH oxidase 1)
- CYBB (cytochrome b-245 beta chain)
- NCF2 (neutrophil cytosolic factor 2)
- NOX3 (NADPH oxidase 3)
- NOX4 (NADPH oxidase 4)
- CYBA (cytochrome b-245 alpha chain)
